# Cytotoxic CD4+ T cell, Kidney

Organism: Mus musculus
Source: CellMarker 2.0
Tissue: Kidney
Condition: normal

Marker genes (2):
- Eomes (eomesodermin): experiment (PMID 34813503)
- Gzmk (granzyme K): experiment (PMID 34813503)

Cell Ontology: CL:0000934
Papers: CD153/CD30 signaling promotes age-dependent tertiary lymphoid tissue expansion and kidney injury. The Journal of clinical investigation 2021 (PMID 34813503)
